# MP_DECREASED_TENDON_STIFFNESS

Organism: Mus musculus
Source: MSigDB 2026.2.Mm, Mammalian Phenotype Ontology

reduced ability of tendon to maintain tensile strength and load

Members (5):
Col1a2 Comp Col1a1 Fmod Col14a1

Exact source: MP:0003098
